Transcription factor: E2F7 (E2F transcription factor 7)
Species: Homo sapiens
Database: ChEA3, ARCHS4 co-expression library
Content: the 300 genes whose expression follows the factor's most closely across public RNA-seq samples

Co-expressed genes (300):
ANLN, KIFC1, TPX2, NCAPG2, SMC4, NCAPG, KPNB1, RRM2, NCAPD2, KIF11, LMNB2, RACGAP1, CEP55, FANCI, ARHGAP11A, TMPO, SSRP1, INCENP, MELK, PRC1, DTL, IQGAP3, ATAD2, PLK4, AEN,
KIF2C, CDCA5, FOXM1, CCNA2, KIF23, TICRR, NSD2, DEPDC1, CDC25A, IPO7, SPAG5, CKAP5, PRKDC, KIF4A, NCAPH, LRRC59, BUB1B, HASPIN, DIAPH3, LMNB1, CDCA2, EXO1, SHCBP1, IPO5, DEK,
SMC2, ZWINT, TCF19, MCM4, HJURP, EIF4G1, CSE1L, CDC6, TUBB, PAICS, NUP205, KIF20A, ASPM, BUB1, SERBP1, HMGA1, CDCA8, CDK1, MCM10, PKM, DHFR, CCNO, XPO1, MCM3, FEN1,
TYMS, TUBA1B, NT5E, HNRNPAB, SMC1A, HMMR, E2F8, CHAF1A, STIL, HNRNPU, SKA3, SUPT16H, ECT2, RRM1, CKAP2L, EIF3A, NUSAP1, TOP2A, DNA2, CENPO, PBK, SLC7A1, E2F1, KIF15, SPDL1,
RAD51AP1, TARS1, TFDP1, ILF3, RAI14, NEMP1, PCNA, SAE1, JPT2, WDHD1, RCC2, KIF14, CENPU, PRPF8, TEAD1, MCM7, RAD54L, CCT5, TNPO1, DDX21, TOPBP1, BIRC5, FBXO5, CDCA4, CCNF,
BAZ1B, G3BP1, GTSE1, NUP155, MYBL2, PSMD2, NDC1, GINS1, SLC20A1, CIP2A, NONO, COL13A1, SRSF1, ESPL1, ITGA3, NCAPD3, LARP1, GANAB, ZNF367, YBX1, STIP1, POLA1, PALM2AKAP2, IARS1, CLTC,
GCN1, CKAP2, HDGF, CANX, HSPD1, CAD, XRCC5, CLIC4, UHRF1, TRAM2, EPHA2, NUP153, PKMYT1, HNRNPL, CALU, TPM4, MAD2L1, TIMELESS, CTPS1, SF3B3, ANKRD52, DHX9, NUF2, KIF20B, SYDE1,
DDX11, IGF2BP3, POC1A, PA2G4, GTF3C4, SYNCRIP, TTK, CTNNAL1, ICMT, RAN, RRP1B, NACC1, MTHFD1, HNRNPUL1, ALYREF, PRRC2A, HNRNPA2B1, FOSL1, HCFC1, TRIM28, DSCC1, HMGA2, DLGAP5, ITGB1, POLQ,
FRMD6, NDC80, LIG1, PLK1, H2AX, GARS1, SMARCC1, NPM1, U2AF2, RFC3, NUCKS1, POLE, CIT, CCT6A, CENPF, NUP188, RCC1, MCIDAS, EIF3B, AURKA, CCND1, QSER1, PTPN14, MASTL, TRIO,
RAD23B, CDC20, ACLY, CHD4, HELLS, DNMBP, POGLUT3, MYOF, BLM, CBX3, SEPTIN10, USP1, KIF24, CCNB1, RECQL4, CCT4, KIF18B, VEGFC, CLSPN, TK1, SFPQ, UBE2S, MSH6, ITM2B, CAPRIN1,
VIM, GNG12, MDC1, VARS1, GAPDH, NIBAN2, ETF1, EIF5A, DCBLD2, EXT1, KIRREL1, RAD18, TNFRSF10B, AURKB, MKI67, HUWE1, ORC1, KIF5B, WDR5, FLNA, NT5DC2, ERCC6L, CCT7, RPL7L1, PIP5K1A,
TRIP13, ENO1, PTPN11, CENPE, PDCD11, HMGB2, NOLC1, TSR1, PARP1, RAD21, ASCC3, HNRNPA1, UBE3C, HAUS6, AJUBA, MTHFD1L, ERH, UBE2T, RANGAP1, RCN1, LRPPRC, ACTN1, HEATR1, NSUN2, UBA2
